phosphoribosylformylglycinamidine cyclo-ligase activity
Candidozyma auris, Gene Ontology annotations

Catalysis of the reaction: 2-(formamido)-N(1)-(5-phospho-D-ribosyl)acetamidine + ATP = 5-amino-1-(5-phospho-D-ribosyl)imidazole + ADP + 2 H+ + phosphate.

Identifier: GO:0004641
Parent terms: is a cyclo-ligase activity
Aspect: molecular function
Evidence codes: IEA electronic annotation

Genes annotated directly (2):
- CJI97_001704: enables, IEA
- B9J08_001606: enables, IEA
